Organism: Mus musculus
Source: miEAA, miRTarBase mature

microRNAs (4):
mmu-miR-224-5p, mmu-miR-3100-5p, mmu-miR-377-3p, mmu-miR-450b-3p

microRNA set: Prr3
